# HEY2 (hes related family bHLH transcription factor with YRPW motif 2)

Organism: Homo sapiens
Source: ChEA3 tissue library, retina
Content: genes co-expressed with the factor in samples of this tissue

Co-expressed genes (300):
KDR, PROX1, NEUROD1, KAT6A, TRIB2, SYT6, TRAK1, NCOA1, SLC35F1, CRB1, DLG2, BTBD8, MXI1, RGS8, PPFIA2, ZNF33A, PWWP2A, FBXW7, TOX3, SETD2, HEYL, ZNF385B, ZNF354C, ZNF510, SLC1A7,
MARCHF1, HERPUD2, UNCX, KAT2B, GRIA4, ANKS1A, GIGYF2, MAGI3, ARHGAP32, COX20, MGARP, NCOA2, LRRC4C, CACNA2D2, ANGPTL1, BICRAL, CILK1, ST18, FAM161B, AGAP1, FBXO3, AFF2, QDPR, EPB41, PCLO,
MAP3K13, JMJD1C, CCDC191, COA5, CCDC89, GABRR3, RIMBP2, BRAF, ANKRD17, ARMC8, SLITRK2, POU2F1, CLASP2, ARID2, SEMA5B, ZNF608, PCARE, PKMP3, MSI1, BMAL1, BTRC, MEGF10, DOP1A, BHLHE22, RGS16,
ZNF879, DIRAS2, CLASP1, NBEA, PRSS35, FAM222A, ZNF34, UBN2, TRBV26OR9-2, EPC2, ACVR2A, SLAIN1, GPBP1, ASB8, TMEM244, B3GALT2, PRPF38A, PDIK1L, PLEKHM3, CXXC4, PAN3, GRIA1, ELMOD1, VIPR2, CTBP2,
RALYL, PRKACB, FAM89A, MTTP, DNAJC27, NRCAM, PEA15, MAEL, ASH1L, CASZ1, NEUROD4, GABRG3, MIR9-1HG, FAM168A, CASTOR3P, PRRT4, USP47, TOP2B, PHC3, ZNF641, SPON1, FABP7, XPA, PIP5K1B, NCAM1,
PCDHB4, FGF14, SNX10, ZDHHC17, C3orf70, ESRRG, RLF, ZNF385D, GLCCI1, MOB3B, PHF3, GRM3, BLTP1, EPM2AIP1, TRIM9, RPL12P30, KCNIP1, CACNG3, FBXO21, KMT5B, ATP1B2, GATB, PHYHIPL, OLFM3, GRIN3A,
ARNT, GAD2, TRIM23, NR2E1, CNRIP1, GRM8, CNOT6L, LRTM2, RGS7, FAM120B, PCM1, NIN, TP53AIP1, ZNF596, DTX1, MSL2, TFAP2B, HEATR5B, SORCS2, TRIM2, DENND11, KIF1B, HNRNPDLP4, KCNIP2, CNTNAP2,
FRYL, VPS36, ZXDC, LEMD3, ARL14EP, CADPS, KIT, ADCY8, CSRNP3, RNF180, FAM135A, ANGEL1, FGD4, KAT6B, RP11-1277A3.2, ZNF502, B3GLCT, GPM6A, ABLIM1, PCDHGC4, ZNF398, NEUROG2, STON1-GTF2A1L, HIPK1, MED13L,
POU6F1, SSX2IP, KMT2E, CRBN, CNTFR, NSG2, RIC8B, CADM3, ZNF292, TCERG1L, HMGN3, BRD10, MAP2, EPB41L2, CD5, KBTBD2, EPHA3, AKNA, SPATA6, VSTM2A, RNF146, RORB, KCNJ3, CCDC181, WAC,
MRFAP1L1, RPS27P25, P2RY1, BCL2L11, RSPO2, FAM231B, FAM131C, ARL6, FAM161A, C11orf87, BNIP3L, FNDC9, USP42, MTUS1, AGO4, NRXN2, DCAF17, NRXN3, CAMTA1, CBLL1, SMAP2, ZBTB18, SRGAP3, RP11-213G2.3, SNTG1,
PPP1R9A, TFAP2E, RBM33, SLC6A11, ADARB2, DRD2, MDGA2, TAFA1, AKAP11, SLC35E1P1, RASA2, CWF19L2, ADAM22, DCLK2, FAM184B, RUNX1T1, NPRL2, CAMK2B, SAXO6, FAM184A, PAIP2, CHTOP, TBCCD1, KLHDC8A, ANK3,
RBM23, TMEM108, CABP2, CNOT4, DISP3, PCDHAC2, ASCL1, CH17-64J14.4, NPY, WDR17, UBR3, GDAP1, C1QTNF4, CSPP1, MAGI1, CCNG2, MPPED2, GTF2IRD2B, KLHL8, MAB21L1, YTHDC1, SCMH1, ILDR2, SGIP1, ZYG11B
